1-phosphatidylinositol binding
Bos taurus, Gene Ontology annotations

Binding to a phosphatidylinositol, a glycophospholipid with its sn-glycerol 3-phosphate residue is esterified to the 1-hydroxyl group of 1D-myo-inositol.

Identifier: GO:0005545
Parent terms: is a phospholipid binding
Aspect: molecular function
Evidence codes: IBA biological aspect of ancestor; IEA electronic annotation; ISS sequence or structural similarity

Genes annotated directly (2):
- SNX10 (sorting nexin 10): enables, ISS
- ZFYVE1 (zinc finger FYVE-type containing 1): enables, IBA

Genes annotated directly: enables, IEA (8):
WDFY1 PICALM EEA1 ZFYVE9 SNAP91 ZFYVE16 WDFY3 LOC529992
